# adult fruitless aDT-b (female) neuron

Organism: Drosophila melanogaster
Source: Alliance of Genome Resources curated wild-type expression

Adult female fruitless neuron that develops from neuroblast CREa1 (Ito et al., 2013), has its soma dorsal to the antennal lobe and contralateral dendritic arbors in the subesophageal zone (Yu et al., 2010). It projects dorsally to terminate in the lateral protocerebral complex (Yu et al., 2010).

Genes expressed here (1):
- fru (fruitless): (adult stage, in situ reporter) PMID:20832311

Identifier: FBbt:00110417
Synonyms: adult female fruitless aDT2 neuron; female aDT-b neuron
Parent terms: is a adult CREa1 (female) lineage neuron; is a adult fruitless aDT-b neuron
